hsa-miR-3669
Homo sapiens, Harmonizome dataset TargetScan Predicted Conserved microRNA Targets

Link: http://www.targetscan.org/cgi-bin/targetscan/vert_70/targetscan.cgi?mirg=hsa-miR-3669
Set type: microRNA
Association: target gene-microRNA associations predicted using conserved miRNA seed sequences
Measurement: association by computational motif search

Genes (13):
PTMA, PDGFB, WTAP, TIMP3, VEGFA, TET3, SF3B1, RNF38, KCNK3, IGFBP5, SNTA1, APLNR, CACNA1C
